PD227657
Homo sapiens, Probes & Drugs

Targets (10):
- FTL (ferritin light chain): biochemical pActivity 4.45
- KMT2A (lysine methyltransferase 2A): biochemical pActivity 4.5
- CYP3A4 (cytochrome P450 family 3 subfamily A member 4): biochemical pActivity 6.9
- CYP2C19 (cytochrome P450 family 2 subfamily C member 19): biochemical pActivity 5.0
- CYP1A2 (cytochrome P450 family 1 subfamily A member 2): biochemical pActivity 5.3
- ALDH1A1 (aldehyde dehydrogenase 1 family member A1): biochemical pActivity 6.4
- CRHBP (corticotropin releasing hormone binding protein): biochemical pActivity 5.12
- HPGD (15-hydroxyprostaglandin dehydrogenase): biochemical pActivity 4.7
- CRHR2 (corticotropin releasing hormone receptor 2): biochemical pActivity 5.12
- MEN1 (menin 1): biochemical pActivity 4.5
